regulation of endosome organization
Macaca mulatta, Gene Ontology annotations

Any process that modulates the frequency, rate or extent of endosome organization.

Identifier: GO:1904978
Synonyms: regulation of endosome organisation
Parent terms: is a regulation of organelle organization
Regulates: regulates endosome organization
Child terms with annotated genes: negative regulation of endosome organization (1); positive regulation of endosome organization (3); regulation of intralumenal vesicle formation (3)
Aspect: biological process
Evidence codes: IEA electronic annotation

Genes annotated directly (1):
- TOM1 (target of myb1 membrane trafficking protein): involved in, IEA

Further genes annotated to more specific terms (4):
PLD3, PLD4, PRKN, SYNJ1
